Organism: Homo sapiens
Source: Harmonizome dataset Pathway Commons Protein-Protein Interactions
Set type: interacting protein
Association: protein-protein associations from low-throughput or high-throughput protein-protein interaction data
Measurement: association by data aggregation

Genes (50):
ABCA6, APAF1, APOA1, APOC1, APOC3, BCL2, BCL2L1, C1QA, C1QC, CASP1, CASP2, CASP5, CASP9, CLU, CNMD, CP, CUL3, DNTT, EIF2AK2, ERVK-10, FAM169A, FGA, FN1, HBA2, IGKC,
KRT1, KRT16, KRT9, MACF1, MOCOS, NLRC4, NOD1, NOD2, PDE4B, PTPN5, PYCARD, PYDC2, QDPR, ROBO3, RRP1B, SACK1C, SAFB2, SERTAD3, SETX, SMPDL3A, SPEF2, TNS3, TRIM68, TTR, TXNDC2

Gene list: NLRP1
NLR family, pyrin domain containing 1. This gene encodes a member of the Ced-4 family of apoptosis proteins. Ced-family members contain a caspase recruitment domain (CARD) and are known to be key mediators of programmed cell death. The encoded protein contains a distinct N-terminal pyrin-like motif, which is possibly involved in protein-protein interactions. This protein interacts strongly with caspase 2 and weakly with caspase 9. Overexpression of this gene was demonstrated to induce apoptosis in cells. Multiple alternatively spliced transcript variants encoding distinct isoforms have been found for this gene, but the biological validity of some variants has not been determined. [provided by RefSeq, Jul 2008] (NCBI Entrez Gene Database, 22861)
Link: http://www.ncbi.nlm.nih.gov/gene/22861
